synaptogenesis
Homo sapiens, Harmonizome dataset GeneRIF Biological Term Annotations

The aggregation, arrangement and bonding together of a set of components to form a synapse. (Gene Ontology, GO_0007416)

Set type: biological term
Association: gene-biological term associations from literature-supported statements describing functions of genes
Measurement: association by literature curation

Genes (23):
ADGRB1, APLP1, APLP2, APP, CHL1, DOK7, DYRK1A, FMR1, FOXP2, GAL, GRIN3A, KDR, MECP2, MUSK, NFKB1, NLGN2, NLGN4X, NOS1, REM2, SAMD4A, SLITRK1, THBS1, VEGFA
